ZSCAN23 (zinc finger and SCAN domain containing 23)
Homo sapiens, ChEA3 tissue library, retina

Content: genes co-expressed with the factor in samples of this tissue

Co-expressed genes (300):
N4BP2, CPSF6, RBM12B, LCORL, NAA16, SLCO5A1, PHF14, NSUN6, PHIP, ZNF678, UBR5, TRIM13, LRP6, AC092835.2, RIF1, HNRNPU, LCOR, MTF2, DCAF16, CREB1, PHF20L1, CDH12P2, RFX3, SP3, PBRM1,
PTBP2, TPR, ZNF704, ZMYM2, PGAP1, NSD3, SACS, SMARCAD1, SPAST, CHD7, PDS5B, SNAPC3, ZNF141, CNTRL, ATF7IP, KIAA1586, DST, ZBTB10, CEP170, NKTR, AKT3, ACVR2B, MTCL3, ZNF454, ZNF718,
CCDC88A, TRIM33, KALRN, ZSCAN12, NHLRC2, CENPC, PAPOLG, PURG, KLHL23, EIF3EP1, RASGEF1B, ZNF138, CNTLN, CCNT2, CHD1, TTC21B, TRDMT1, PUM2, KIAA1958, ZNF292, ANKRD20A2P, ADGRB3, BCL11A, FUT9, MAGI1,
NDUFAF7, NRARP, THUMPD2, STAG1, SEPSECS, EMSY, TET3, PDE7A, CAND1, ZNF852, FAM117B, SREK1, RCOR3, TNKS, CSRNP3, FUBP1, CRACD, NR2C2, GRIP1, ZNF638, WDR33, DHX36, SUV39H2, DHX15, CEP97,
ZFP62, PMS1, MATR3, KBTBD6, TMEM170B, RASA1, GPATCH2, MED13L, ZNF184, CCDC138, RP11-295P9.13, MED23, DPY19L2, ANKRD36C, ARL5B, PCDHB19P, DHX9, C8orf44, ADGRA3, TAS2R14, EML4, PVRIG, UHRF2, ZNF732, EPC2,
RP11-33B1.1, ZNF33B, PHOSPHO2, PPWD1, RORB, PANK3, U2SURP, RP11-1023L17.1, ZNF354C, FAM184B, ZEB2, TAS2R20, CREBZF, NFXL1, ZNF84, IGSF9B, GCFC2, HECTD2, RBBP4, LGR4, ZNF107, MASP2, SFPQ, SF3B1, RC3H2,
KDM5A, TTC23L, CCDC14, ITGB3BP, NSD1, HADHAP1, PBX1, THSD7A, PCDHB18P, ATM, ANKRD18EP, TAS2R64P, RP4-635E18.9, ZNF608, ILDR2, FRYL, ZBTB37, PSPC1, TRIM24, STAG3, RP3-403A15.5, MEIS1, PLCL2, AMER2, MON2,
CCT6A3P, ZKSCAN7, AF131215.1, STXBP5L, SLC10A7, PRP4K, CXXC4, SLC44A5, CCT6A2P, SKIL, PPIEL, ZSCAN16, SH3YL1, SECISBP2, PCDHB12, DPY19L2P1, CEP78, AC011290.5, PCDHB3, NIPBL, HAUS3, RP4-777O23.3, ZNF670, TRIM71, STOX2,
BICD1, AC006042.8, YTHDC2, MSL2, HNRNPH1, EDRF1, AC092881.1, TOP2B, C2orf68, CBR4, ZNF655, PCGF3, DNMT3A, NCBP1, RIMKLBP2, TET1, BMS1P2, ANKRD10, ACMSD, MTX3, FOXN2, ELOCP19, CEP68, GRIK2, TUT4,
MMP16, SENP7, CEP85L, P2RY1, GTF2I, CEP290, MLLT10, OSGEPL1, ANAPC4, MARCKS, PCM1, ANGEL2, RGS17, PAN3, PCDHA3, ZNF197, SRSF12, TGFBR1, BCLAF1, BACH2, BAZ2B, TRMT13, WDR27, SOX4, PRDM13,
FAM76B, ZBTB41, PROKR1, TIA1, RP3-382I10.7, AC159540.14, PSAPL1, ATAD2B, DENND1B, TCERG1, C9orf72, WDFY3, RP11-263K4.1, TTC14, ZSCAN12P1, NHLRC3, TRAPPC11, DEUP1, TAS2R19, CCDC60, ANKRD36, GLCCI1, NVL, GUF1, ADGRL2,
FANCL, TAS2R10, CROCCP3, FARP1, RMDN2, CNOT2, SRSF10, MPHOSPH9, ZNF248, ADGRL3, ADGRV1, RPSAP41, WRN, RPS4XP16, CAVIN4, TFDP2, BTG1P1, PRDM10, GPHRB, ZNF451, CCNJ, DMTF1, C2CD5, ENAH, CASD1
